Organism: Homo sapiens
Source: DSigDB
Evidence: text mining of abstracts

Genes named with it (17):
- ACKR5 (atypical chemokine receptor 5): PMID 23791257, 23791257, 23791257, 21719683, 21240876, 22185962
- ARC (activity regulated cytoskeleton associated protein): PMID 24613604, 21496670, 23441932, 21846556, 20813561, 22335305
- ATP8A2 (ATPase phospholipid transporting 8A2): PMID 20621239, 22877865, 23665083, 21715656, 20714150
- CFB (complement factor B): PMID 23242728, 20658029, 22834396, 23340019, 22269242
- CHDH (choline dehydrogenase): PMID 24815823, 20529012, 24000056, 20964617, 24312996
- CYLD (CYLD lysine 63 deubiquitinase): PMID 23240110, 22876021, 20940353, 20223718, 21554921, 22552590
- ETFB (electron transfer flavoprotein subunit beta): PMID 23207208, 22580350, 23171950, 23127479, 22390981
- FN1 (fibronectin 1): PMID 22129820, 21129996, 20881432, 23486522, 20486991, 24210651
- IGLL3P (immunoglobulin lambda like polypeptide 3, pseudogene): PMID 20829060, 23181710, 24835418, 22760426, 23912871, 23522546
- MMP2 (matrix metallopeptidase 2): PMID 20045177, 21554921, 20233528, 23806340, 21244516, 22248199
- MMP24 (matrix metallopeptidase 24): PMID 24206077, 23550910, 20233528, 22528580, 24021205, 23780357
- MMP8 (matrix metallopeptidase 8): PMID 24886536, 21339893, 24262046, 24021205, 24021205
- SALL1 (spalt like transcription factor 1): PMID 24173251, 23713633, 22982944, 23429851, 23675741, 22518385
- SLC9A6 (solute carrier family 9 member A6): PMID 20231624, 21028984, 24161233, 22397861, 22527065, 24734355
- TRAPPC9 (trafficking protein particle complex subunit 9): PMID 22523319, 24886536, 20472282, 23720606, 21704301, 24295296
- VEGFA (vascular endothelial growth factor A): PMID 22129820, 21129996, 20486991, 24210651, 21614166, 22215658
- ZRSR2 (zinc finger CCCH-type, RNA binding motif and serine/arginine rich 2): PMID 23020659, 20096080, 20485970, 23875088, 24071680, 22368351

Compound: Chlorhexidine diacetate
